Organism: Arabidopsis thaliana
Source: Gene Ontology annotations
Aspect: biological process
Evidence codes: IDA direct assay

Genes annotated directly (1):
- CLV1 (Leucine-rich receptor-like protein kinase family protein): acts upstream of or within, IDA PMID:9701578

GO term: peptidyl-serine autophosphorylation
The phosphorylation by a protein of one or more of its own serine amino acid residues, or a serine residue on an identical protein.
Identifier: GO:0036289
Synonyms: serine autophosphorylation
Parent terms: is a peptidyl-serine phosphorylation; is a protein autophosphorylation
